Organism: Homo sapiens
Source: miEAA, GO Annotations indirect mature

microRNAs (5):
hsa-miR-21-5p, hsa-miR-210-3p, hsa-miR-223-3p, hsa-miR-26b-5p, hsa-miR-31-5p

microRNA set: CD4-positive, CD25-positive, alpha-beta regulatory T cell lineage commitment (GO:0002362)
